Regulator: Fhl2 (four and a half LIM domains 2)
Species: Mus musculus
Database: RegNetwork

Targets (23):
Traf6, Ncoa3, Foxo1, Tgs1, Sirt1, Ahi1, Med1, Rxra, Traf4, Runx2, Tbl1xr1, Prkar1a, Wt1, Ccnd1, Ncoa6, Smarcd3, Slc34a1, Ski, Traf2, Plcg2, Sphk1, Hand1, Prkce
